Organism: Homo sapiens
Source: Harmonizome dataset GeneRIF Biological Term Annotations
Set type: biological term
Association: gene-biological term associations from literature-supported statements describing functions of genes
Measurement: association by literature curation

Genes (20):
- AKR1A1 (aldo-keto reductase family 1 member A1)
- AKR1B1 (aldo-keto reductase family 1 member B)
- AKR1B10 (aldo-keto reductase family 1 member B10)
- CAT (catalase)
- FOXO3 (forkhead box O3)
- GALM (galactose mutarotase)
- GSK3B (glycogen synthase kinase 3 beta)
- HIF1A (hypoxia inducible factor 1 subunit alpha)
- ICAM1 (intercellular adhesion molecule 1)
- MIR21 (microRNA 21)
- NFAT5 (nuclear factor of activated T cells 5)
- NFE2L2 (NFE2 like bZIP transcription factor 2)
- PTGS2 (prostaglandin-endoperoxide synthase 2)
- RUNX2 (RUNX family transcription factor 2)
- SLC6A6 (solute carrier family 6 member 6)
- SOD1 (superoxide dismutase 1)
- TGFB1 (transforming growth factor beta 1)
- TNF (tumor necrosis factor)
- TP53 (tumor protein p53)
- VEGFA (vascular endothelial growth factor A)

Set: aldose
